microRNA set: Lyl1
Species: Mus musculus
Database: miEAA, TransmiR Transcription factors precursor

microRNAs (35):
mmu-mir-2861 mmu-mir-6989 mmu-mir-6345 mmu-mir-7024 mmu-mir-5135 mmu-mir-6902 mmu-mir-6376 mmu-mir-202 mmu-mir-8115 mmu-mir-26b mmu-mir-6949 mmu-mir-6912 mmu-mir-6957 mmu-mir-1966 mmu-mir-504 mmu-mir-6541 mmu-mir-7676-1 mmu-mir-3960 mmu-mir-7094-2 mmu-mir-7676-2 mmu-mir-3112 mmu-mir-7047 mmu-mir-7686 mmu-mir-101c mmu-mir-705
mmu-mir-7020 mmu-mir-126a mmu-mir-7063 mmu-mir-223 mmu-mir-6236 mmu-mir-345 mmu-mir-7687 mmu-mir-6913 mmu-mir-6961 mmu-mir-7037
